XPOT (Homo sapiens): relations recorded in MSigDB transcription factor motif sets

XPOT has its expression controlled by ATF4; BACH2; FOXJ2; JUN; NFE2; NFE2L2; POU3F1; RFX1; VSX1.